Organism: Homo sapiens
Source: Enrichr library lncHUB lncRNA Co-Expression
Set type: genes whose expression correlates most with the named gene across public RNA-seq samples
Resource: https://amp.pharm.mssm.edu/lnchub/

Genes (100):
ABHD17C, ACSL5, ADAP1, ANO9, AP1M2, ASCL2, ATP10B, ATP2C2, B3GNT3, BCL2L14, BCL2L15, C1orf210, C2orf15, C9orf152, CASP6, CD46, CDCA7, CDH17, CDX1, CDX2, CEACAM5, CHMP4C, CLDN7, CLIC1, CNOT11,
COX19, CRB3, CYP2S1, DCTPP1, EEF1B2, ELF3, EPCAM, EPHB2, EPS8L3, FAM3D, FUT2, FUT3, FUT5, GALNT3, GALNT4, GMDS, GPR160, GPR35, GPX2, GUCY2C, ICA1, IHH, KRTCAP3, LGALS4, LHFPL5,
LLGL2, MANSC1, MAPK13, MISP, MNX1, MST1R, NOX1, NOXO1, OVOL2, PLA2G10, PLEKHG6, PLPP2, PLS1, POC1B, POC1B-GALNT4, POF1B, PPA1, PPP1R14D, PRELID3B, PRR15L, PRSS8, R3HDML, RAB25, RAB5IF, RIPK3,
RNF43, RPIA, RPL39, SACK1E, SH3D19, SLC26A6, SLC39A4, SMAGP, SMIM22, SPACA4, SPIRE2, SPMIP10, SRPK1, ST14, ST6GALNAC1, TAS2R38, TJP3, TMEM45B, TMEM62, TMEM63A, TRABD2A, TSPAN8, VIL1, ZDHHC6, ZNF511

Gene list: SYNPR-AS1
